# bone disease

Organism: Saccharomyces cerevisiae S288C
Source: Alliance of Genome Resources disease annotations
Further genes annotated only to more specific terms: 313
Evidence codes: IEA electronic annotation; ISS sequence or structural similarity

A connective tissue disease that affects the structure or development of bone or causes an impairment of normal bone function.

Associated genes (3):
- NPP1 (nucleotide diphosphatase/phosphodiesterase NPP1): marker via orthology, IEA based on ENPP1 (Hsa)
- NPP2 (nucleotide diphosphatase/phosphodiesterase NPP2): marker via orthology, IEA based on ENPP1 (Hsa)
- PHO8 (alkaline phosphatase PHO8): implicated, ISS based on ALPP (Hsa) PMID:25860149

Identifier: DOID:0080001
Synonyms: bone diseases; DISORDER OF BONE; skeletal disease; skeletal disorder
Parent terms: is a musculoskeletal system disease; is a connective tissue disease
Child terms with annotated genes: bone benign neoplasm (4); spinal disease (107); neurodevelopmental disorder with hypotonia, language delay, and skeletal defects with or without seizures (1); bone remodeling disease (26); bone development disease (139); ischemic bone disease (7); bone structure disease (14); bone resorption disease (10); bone inflammation disease (105); arthropathy (103); Metabolic Bone Diseases (15); Joint Dislocations (1); Bone Neoplasms (87); Infectious Bone Diseases (7); Endocrine Bone Diseases (12); visceral leishmaniasis (4); orbital disease (11)
